Organism: Danio rerio
Source: Gene Ontology annotations
Aspect: molecular function
Evidence codes: IEA electronic annotation

Genes annotated directly (1):
- cenpv (centromere protein V): enables, IEA

Further genes annotated to more specific terms (12):
alox5a, alox5ap, cth, cthl, hccsa.1, hccsa.2, hpda, kyat1, kyat3.1, kyat3.2, ltc4s, scly

GO term: carbon-sulfur lyase activity
Catalysis of the elimination of hydrogen sulfide or substituted H2S.
Identifier: GO:0016846
Synonyms: carbon-sulphur lyase activity
Parent terms: is a lyase activity
Child terms with annotated genes: cystathionine gamma-lyase activity (1); holocytochrome-c synthase activity (2); lactoylglutathione lyase activity (1); leukotriene-C4 synthase activity (3); selenocysteine lyase activity (1); cysteine-S-conjugate beta-lyase activity (3); homocysteine desulfhydrase activity (2)
